Organism: Homo sapiens
Source: Gene Ontology annotations
Aspect: molecular function
Evidence codes: IBA biological aspect of ancestor; IDA direct assay; IEA electronic annotation; ISS sequence or structural similarity

Genes annotated directly (6):
- FGF17: enables, IDA PMID:16384934; IBA; IEA
- FGF18: enables, IDA PMID:16384934; IBA; IEA
- FGF23: enables, IBA; IEA
- FGF8: enables, IDA PMID:16384934; IBA; IEA
- NPTN (neuroplastin): enables, ISS
- NRXN1 (neurexin 1): enables, IDA (positively regulates peptidyl-tyrosine phosphorylation) PMID:22750515

GO term: type 1 fibroblast growth factor receptor binding
Binding to a type 1 fibroblast growth factor receptor (FGFR1).
Identifier: GO:0005105
Parent terms: is a fibroblast growth factor receptor binding
